# sperm flagellum assembly

Organism: Homo sapiens
Source: Gene Ontology annotations
Aspect: biological process
Evidence codes: IBA biological aspect of ancestor; IEA electronic annotation; IMP mutant phenotype; ISS sequence or structural similarity

The assembly and organization of the sperm flagellum, the microtubule-based axoneme and associated structures that are part of a sperm flagellum (or cilium).

Genes annotated directly (9):
- CEP128 (centrosomal protein 128): acts upstream of or within, IMP PMID:35296684
- CFAP54 (cilia and flagella associated protein 54): involved in, IMP PMID:36593121
- CFAP61 (cilia and flagella associated protein 61): acts upstream of or within, IMP PMID:34792097; IMP PMID:35387802 | involved in, IMP PMID:35174165; IBA
- DNAH3 (dynein axonemal heavy chain 3): involved in, IBA
- DNAH7 (dynein axonemal heavy chain 7): involved in, IBA
- DNALI1 (dynein axonemal light intermediate chain 1): involved in, IMP PMID:36792588; IEA
- DNHD1 (dynein heavy chain domain 1): involved in, IMP PMID:34932939; IBA; IEA
- DZIP1 (DAZ interacting zinc finger protein 1): involved in, IMP PMID:32051257
- YIF1B (Yip1 interacting factor homolog B, membrane trafficking protein): involved in, IEA

Genes annotated directly: involved in, ISS (4):
CCDC38, CFAP53, MYCBPAP, NSUN7

Genes annotated directly: involved in, ISS; IEA (7):
CCDC146 CCDC181 CFAP58 IFT81 LRRC46 PFN4 RSPH6A

Further genes annotated to more specific terms (31):
ARMC12, ARMC2, BBOF1, BBS2, CEP131, CFAP157, CFAP20, CFAP206, CFAP43, CFAP44, CFAP47, CFAP65, CFAP69, CFAP97D1, DNAH1, DNAH12, DRC7, DRC9, FSIP2, GK2, KLC3, MEIG1, MNS1, SPEF2, TBC1D21,
TPGS1, TTC12, TTLL1, TTLL5, VDAC3, ZMYND12

Identifier: GO:0120316
Parent terms: is a developmental process involved in reproduction; is a motile cilium assembly; part of spermatid development; part of flagellated sperm motility
Child terms with annotated genes: sperm axoneme assembly (30); sperm mitochondrial sheath assembly (8)
